Set: gtse1
Species: Homo sapiens
Database: Harmonizome dataset GeneRIF Biological Term Annotations
Description: G-2 and S-phase expressed 1. The protein encoded by this gene is only expressed in the S and G2 phases of the cell cycle, where it colocalizes with cytoplasmic tubulin and microtubules. In response to DNA damage, the encoded protein accumulates in the nucleus and binds the tumor suppressor protein p53, shuttling it out of the nucleus and repressing its ability to induce apoptosis. [provided by RefSeq, Jul 2008] (NCBI Entrez Gene Database, 51512)
Set type: biological term
Association: gene-biological term associations from literature-supported statements describing functions of genes
Measurement: association by literature curation

Genes (3):
TP53, PLK1, GTSE1
